Organism: Homo sapiens
Source: Rat Genome Database disease ontology annotations
Evidence codes: IAGP association of genotype and phenotype

Genes annotated directly (1):
- ACTG2 (actin gamma 2, smooth muscle): IAGP from ClinVar PMID:24676022

Disease: autosomal dominant familial visceral neuropathy
An intestinal pseudo-obstruction that is inherited as an autosomal dominant trait.
Identifier: DOID:0080682
Synonyms: familial enteric neuropathy; familial visceral neuropathy3, autosomal dominant; idiopathic intestinal pseudoobstruction; neuropathic chronic intestinal pseudoobstruction; VSCN3
Parent terms: is a autosomal dominant disease; is a Familial Visceral Neuropathy; is a Familial Visceral Myopathy
